# regulation of protein localization to cell surface

Organism: Arabidopsis thaliana
Source: Gene Ontology annotations
Aspect: biological process
Evidence codes: IBA biological aspect of ancestor; IEA electronic annotation; IMP mutant phenotype

Any process that modulates the frequency, rate or extent of protein localization to the cell surface.

Genes annotated directly (5):
- EC1.1 (egg cell-secreted-like protein (DUF1278)): involved in, IMP PMID:23180860; IBA; IEA
- EC1.2 (Egg cell-secreted-like protein (DUF1278)): involved in, IMP PMID:23180860; IEA
- EC1.3 (Egg cell-secreted protein (DUF1278)): involved in, IMP PMID:23180860; IEA
- EC1.4 (Egg cell-secreted-like protein (DUF1278)): involved in, IMP PMID:23180860; IBA; IEA
- EC1.5 (Egg cell-secreted-like protein (DUF1278)): involved in, IMP PMID:23180860; IEA

Genes annotated directly: involved in, IBA (47):
AT2G14378, AT2G22145, AT2G22155, AT2G24205, AT2G27315, AT3G03272, AT3G42565, AT3G45245, AT3G45248, AT3G45252, AT3G45275, AT3G45285, AT3G48675, AT4G35165, AT5G14995, AT5G15000, AT5G17340, AT5G36310, AT5G36320, AT5G36330, AT5G36340, AT5G36370, AT5G36480, AT5G36490, AT5G36500,
AT5G36520, AT5G36540, AT5G36550, AT5G36657, AT5G36658, AT5G36659, AT5G36661, AT5G36662, AT5G36738, AT5G36739, AT5G42895, AT5G44495, AT5G48210, AT5G51105, AT5G52965, AT5G53740, AT5G53742, AT5G53905, AT5G54062, AT5G60945, AT5G60964, CRP4

Identifier: GO:2000008
Synonyms: regulation of protein localisation at cell surface; regulation of protein localization at cell surface
Parent terms: is a regulation of protein localization
Regulates: regulates protein localization to cell surface
